Organism: Danio rerio
Source: Gene Ontology annotations
Aspect: biological process
Evidence codes: IBA biological aspect of ancestor; ISS sequence or structural similarity

Genes annotated directly (2):
- nup54 (nucleoporin 54): involved in, IBA
- tmem147 (transmembrane protein 147): involved in, ISS

GO term: protein localization to nuclear inner membrane
A process in which a protein is transported to, or maintained in, a location within the nuclear inner membrane.
Identifier: GO:0036228
Parent terms: is a protein localization to membrane; is a protein localization to nuclear envelope
